MP_ABNORMAL_ORNITHINE_LEVEL
Mus musculus, MSigDB 2026.2.Mm, Mammalian Phenotype Ontology

anomaly in the amount of ornithine, an amino acid only rarely found in proteins, but which is important in living organisms as an intermediate in the reactions of the urea cycle and in arginine biosynthesis; ornithine is an alpha-amino acid that is pentanoic acid bearing two amino substituents at positions 2 and 5

Exact source: MP:0030646

Members (7):
- Aldh7a1 (aldehyde dehydrogenase family 7, member A1)
- Arg1 (arginase, liver)
- Bcs1l (BCS1 homolog, ubiquinol-cytochrome c reductase complex chaperone)
- Oat (ornithine aminotransferase)
- Otc (ornithine transcarbamylase)
- Slc3a1 (solute carrier family 3, member 1)
- Slc7a9 (solute carrier family 7 (cationic amino acid transporter, y+ system), member 9)
